# TERT (telomerase reverse transcriptase)

Organism: Homo sapiens
Source: TFLink, small- and large-scale evidence

Targets (82):
- ACTB (actin beta)
- AGBL5 (AGBL carboxypeptidase 5)
- ALOXE3 (arachidonate epidermal lipoxygenase 3)
- ANG (angiogenin)
- ARL1 (ARF like GTPase 1)
- ATG13 (autophagy related 13)
- B4GAT1 (beta-1,4-glucuronyltransferase 1)
- BCAR3 (BCAR3 adaptor protein, NSP family member)
- BRPF1 (bromodomain and PHD finger containing 1)
- BTBD19 (BTB domain containing 19)
- C2orf42 (chromosome 2 open reading frame 42)
- CCDC107 (coiled-coil domain containing 107)
- CDKL4 (cyclin dependent kinase like 4)
- CFAP418 (cilia and flagella associated protein 418)
- CFL1 (cofilin 1)
- CGB1 (chorionic gonadotropin subunit beta 1)
- CGB2 (chorionic gonadotropin subunit beta 2)
- CIITA (class II major histocompatibility complex transactivator)
- DPP9 (dipeptidyl peptidase 9)
- DYNLT4 (dynein light chain Tctex-type 4)
- ECT2 (epithelial cell transforming 2)
- FBXO31 (F-box protein 31)
- FERRY3 (FERRY endosomal RAB5 effector complex subunit 3)
- FMC1 (formation of mitochondrial complex V assembly factor 1)
- GARS1 (glycyl-tRNA synthetase 1)
- GSTA4 (glutathione S-transferase alpha 4)
- H4C1 (H4 clustered histone 1)
- HARBI1 (harbinger transposase derived 1)
- HJV (hemojuvelin BMP co-receptor)
- HMGN4 (high mobility group nucleosomal binding domain 4)
- HSPA6 (heat shock protein family A (Hsp70) member 6)
- ILF2 (interleukin enhancer binding factor 2)
- JUND (JunD proto-oncogene, AP-1 transcription factor subunit)
- KLF2 (KLF transcription factor 2)
- KNL1 (kinetochore scaffold 1)
- KRT8 (keratin 8)
- LASP1 (LIM and SH3 protein 1)
- LRP3 (LDL receptor related protein 3)
- LTA4H (leukotriene A4 hydrolase)
- MAP1LC3B (microtubule associated protein 1 light chain 3 beta)
- MCRIP2 (MAPK regulated corepressor interacting protein 2)
- MED16 (mediator complex subunit 16)
- METTL26 (methyltransferase like 26)
- MUS81 (MUS81 structure-specific endonuclease subunit)
- MYADM (myeloid associated differentiation marker)
- MYNN (myoneurin)
- NCOA7 (nuclear receptor coactivator 7)
- NDUFS7 (NADH:ubiquinone oxidoreductase core subunit S7)
- PAMR1 (peptidase domain containing associated with muscle regeneration 1)
- PARP2 (poly(ADP-ribose) polymerase 2)
- PGK1 (phosphoglycerate kinase 1)
- PLEKHG2 (pleckstrin homology and RhoGEF domain containing G2)
- PLXDC1 (plexin domain containing 1)
- POLG (DNA polymerase gamma, catalytic subunit)
- POLR3E (RNA polymerase III subunit E)
- PPEF1 (protein phosphatase with EF-hand domain 1)
- PPP6R3 (protein phosphatase 6 regulatory subunit 3)
- PRMT5 (protein arginine methyltransferase 5)
- PSMB3 (proteasome 20S subunit beta 3)
- RAB11A (RAB11A, member RAS oncogene family)
- RAD51AP1 (RAD51 associated protein 1)
- RELB (RELB proto-oncogene, NF-kB subunit)
- RFX1 (regulatory factor X1)
- RFX3 (regulatory factor X3)
- RNASE11 (ribonuclease A family member 11 (inactive))
- RNASE4 (ribonuclease A family member 4)
- RPS29 (ribosomal protein S29)
- SACM1L (SAC1 like phosphatidylinositide phosphatase)
- SETD1A (SET domain containing 1A, histone lysine methyltransferase)
- SFSWAP (splicing factor SWAP)
- SHF (Src homology 2 domain containing F)
- SLC27A4 (solute carrier family 27 member 4)
- SMARCC2 (SWI/SNF related BAF chromatin remodeling complex subunit C2)
- TAGLN2 (transgelin 2)
- TIA1 (TIA1 cytotoxic granule associated RNA binding protein)
- TIMM22 (translocase of inner mitochondrial membrane 22)
- TMEM259 (transmembrane protein 259)
- TRIM41 (tripartite motif containing 41)
- WBP4 (WW domain binding protein 4)
- ZBTB35 (zinc finger and BTB domain containing 35)
- ZNF839 (zinc finger protein 839)
- ZSCAN18 (zinc finger and SCAN domain containing 18)
